Organism: Homo sapiens
Source: ChEA3 tissue library, retina
Content: genes co-expressed with the factor in samples of this tissue

Co-expressed genes (300):
CAPN2, BAX, TRAM2, FRMD6, CCDC9B, DCBLD2, ACTN4, EHD2, TAX1BP3, VIM, AXL, FHL3, HTR7P1, PARP4, RHBDF1, ITGB1, ANO10, PAPSS2, AC093616.4, PXDN, IL12A, RP11-100G15.7, KANK2, FAM114A1, ADAM9,
TP53, ZNF703, MYOF, PDGFC, GNG12, GLIPR1, PAWR, INSYN2B, MARCHF4, SH3BP4, PDLIM7, CORO1C, ECM1, PALM2AKAP2, MAP7D3, QSOX1, ATP8B1, NMT2, LOX, TPM4, EXT1, ALCAM, EDEM1, CCN1, CLCF1,
CCBE1, SPEG, CATSPER1, EMP3, ANXA2, ELK3, NDST1, MYH9, IFNWP19, PARVA, HSF2BP, PSMD4P1, RP11-529A4.4, EVC, VAMP5, F3, AJUBA, TGFB1I1, TAGLN2, ADAM12, ADAMTS12, MMP14, CITED2, CTXN1, DCBLD1,
SSH1, UCN2, UACA, GBP3, PML, SH3RF2, CDC42EP3, S100A3, NEXN, VPS26A, TRIM8, PRSS23, GJD3, KLHL5, SFRP1, STAT6, SH3RF1, VCL, MAMSTR, BAG3, TICAM2, STEAP3, PABPC4, CALHM2, PLPP4,
CREB3L2, BMP1, C1QTNF9B, FLNA, BNC2, ZYX, TFDP1, LRP1, PDCD1LG2, FOXS1, TLN1, PLK2, TUFT1, RRAS2, TMEM256-PLSCR3, VEGFC, MBOAT7, IFNE, IKBIP, GNPTAB, BMAL2, SRPX, ARHGAP17, LAMC1, CSF1,
ERLIN1, MYLK, DYSF, EIF2AK4, ARHGDIA, C12orf75, PDLIM1P4, ATP8B2, ZDHHC7, SPOCD1, PHLDA2, ANTXR2, CDK2AP1, PHLDB1, SUSD5, SEC24D, CCDC71L, CUL4B, RP11-564P9.1, TRIOBP, TUBB6, MSANTD3, TRIM5, ITGB5, TMEM217,
RAB10, TWIST1, UGCG, GALNT2, REXO2, GNAI2, ACTR2, OPN3, CPOX, NAT1, NACC1, TMOD3, SELPLG, TOR4A, SERINC2, ACTN1, AC009237.17, AC009238.7, YY2, CTTN, PABPC1, RUNX2, NAV1, AC234582.1, NKX3-2,
LAMP1, RAVER1, TRIM6, RNPEP, TPM1, ARHGAP18, AOX1, FAM86DP, ANKRD13A, CFAP45, RHOA, CHST3, GGN, FZD2, GSDME, STARD13, REEP3, MSRB3, CD151, POGLUT3, NR2F1, NGF, HTATSF1P2, GBP1, RPL13AP20,
SYPL1, ANXA1, TIMP2, LMNA, MSN, FOXD1, CGB8, RAB27B, SYNC, ZMAT3, NT5C1B, ANKRD1, MTMR11, GATA6, TNS3, RHOJ, CBR3, RSU1, CMTM6, DAB2, MGAT4B, RP11-373E16.1, NIBAN2, CNN3, LRRC8E,
FAS, RAI14, CREB3L1, SEPTIN10, ILK, AC108463.2, ATP2B4, PHLDA3, SPOCK1, ARPC2, PIP4K2A, MYL12B, RPS27L, RARG, PCED1B, GLTP, LOXL2, LIMS1, IKBKE, GLIS1, PPP1R9B, CBLN3, GAS6, FOSL1, SPATC1L,
TMEM43, ZDHHC8, AC093724.2, VEPH1, INHBA, SORBS3, RP11-5A19.5, DLC1, DLG1, SHOX2, ELL2, TNFRSF1A, RWDD2B, THBS1, ZCCHC24, ENC1, CSPG4, SZRD1, HDAC7, FHIP2A, S100A16, LZTS2, HSPB1, TMEM263, CLMP,
ARL4C, UCN, LPCAT2, C11orf68, SPDL1, FLOT1, SRPX2, CCDC80, NHSL3, DPP9, HEXIM1, CKAP4, PLEKHN1, MME, NEK7, JPH2, PLOD2, NEK6, ETHE1, TEAD1, HGSNAT, PYROXD2, KRT86, SYDE1, FAH

Transcription factor: NR2F2 (nuclear receptor subfamily 2 group F member 2)
